Organism: Schizosaccharomyces pombe
Source: Gene Ontology annotations
Aspect: molecular function
Evidence codes: IBA biological aspect of ancestor

Genes annotated directly (3):
- SPOM_SPBC23G7.13C (urea transporter): enables, IBA
- SPOM_SPAC869.03C (urea transporter): enables, IBA
- SPOM_SPBPB8B6.02C (urea transporter): enables, IBA

GO term: putrescine transmembrane transporter activity
Enables the transfer of putrescine from one side of a membrane to the other. Putrescine is 1,4-diaminobutane, the polyamine formed by decarboxylation of ornithine and the metabolic precursor of spermidine and spermine.
Identifier: GO:0015489
Parent terms: is a polyamine transmembrane transporter activity
